Neurofibroma
Homo sapiens, Harmonizome dataset ClinVar Gene-Phenotype Associations 2025

A moderately firm, benign, encapsulated tumor resulting from proliferation of SCHWANN CELLS and FIBROBLASTS that includes portions of nerve fibers. The tumors usually develop along peripheral or cranial nerves and are a central feature of NEUROFIBROMATOSIS 1, where they may occur intracranially or involve spinal roots. Pathologic features include fusiform enlargement of the involved nerve. Microscopic examination reveals a disorganized and loose cellular pattern with elongated nuclei intermixed with fibrous strands. (From Adams et al., Principles of Neurology, 6th ed, p1016). An intraneural or extraneural neoplasm arising from nerve tissues and neural sheaths. It is composed of perineurial-like fibroblasts and Schwann cells. It usually presents as a localized cutaneous lesion and less often as a circumscribed peripheral nerve mass. Patients with neurofibromatosis type 1 present with multiple masses. Neurofibromas which arise from major nerves and plexiform neurofibromas are precursor lesions to malignant peripheral nerve sheath tumors.|A moderately firm, benign, encapsulated tumor resulting from proliferation of SCHWANN CELLS and FIBROBLASTS that includes portions of nerve fibers. The tumors usually develop along peripheral or cranial nerves and are a central feature of NEUROFIBROMATOSIS 1, where they may occur intracranially or involve spinal roots. Pathologic features include fusiform enlargement of the involved nerve. Microscopic examination reveals a disorganized and loose cellular pattern with elongated nuclei intermixed with fibrous strands (MeSH). (Experimental Factor Ontology, EFO_0000622)

Set type: phenotype
Association: gene-phenotype associations by crowd-sourced curation
Measurement: genetic association by literature curation

Genes (2):
- PTPN11 (protein tyrosine phosphatase non-receptor type 11)
- NF1 (neurofibromin 1)
